# PMC9301135-DataSheet1.xlsx-up Matrisome Genes TF pert-Unnamed 8

Organism: Homo sapiens
Source: Enrichr library Rummagene signatures
Set type: gene sets mined from supplementary tables of open-access papers
Resource: https://rummagene.com/

Labelled up (21):
ADAM18, ADAMTS7, ADIPOQ, BDNF, BRINP3, EFEMP1, ELFN1, EMILIN2, EREG, FGF19, FGF20, IL6, LTB, MEP1A, MUC15, P3H1, S100G, SDC4, SNED1, SPOCK3, TNR

Study: PMC9301135
